Organism: Homo sapiens
Source: Harmonizome dataset GO Cellular Component Annotations 2023
Set type: cellular component
Association: gene-cellular component associations from curated gene annotations
Measurement: association by literature curation

Genes (31):
- CA4 (carbonic anhydrase 4)
- CKAP4 (cytoskeleton associated protein 4)
- COLEC10 (collectin subfamily member 10)
- EPHA5 (EPH receptor A5)
- F12 (coagulation factor XII)
- FKRP (fukutin related protein)
- HGFAC (HGF activator)
- HM13 (histocompatibility minor 13)
- LIN28A (lin-28 RNA binding posttranscriptional regulator A)
- LRAT (lecithin retinol acyltransferase)
- LRPAP1 (LDL receptor related protein associated protein 1)
- MACO1 (macoilin 1)
- MBL2 (mannose binding lectin 2)
- PKM (pyruvate kinase M1/2)
- PSEN1 (presenilin 1)
- PSMD2 (proteasome 26S subunit ubiquitin receptor, non-ATPase 2)
- PTGDS (prostaglandin D2 synthase)
- RAB14 (RAB14, member RAS oncogene family)
- RANGRF (RAN guanine nucleotide release factor)
- RPL4 (ribosomal protein L4)
- SEC62 (SEC62 preprotein translocation factor)
- SFTPA1 (surfactant protein A1)
- SFTPA2 (surfactant protein A2)
- SFTPD (surfactant protein D)
- SPPL3 (signal peptide peptidase like 3)
- STX17 (syntaxin 17)
- SUCO (SUN domain containing ossification factor)
- TMCC1 (transmembrane and coiled-coil domain family 1)
- TMEM97 (transmembrane protein 97)
- UBA1 (ubiquitin like modifier activating enzyme 1)
- ZC3H12A (zinc finger CCCH-type containing 12A)

Gene set: rough endoplasmic reticulum
The rough (or granular) endoplasmic reticulum (ER) has ribosomes adhering to the outer surface; the ribosomes are the site of translation of the mRNA for those proteins which are either to be retained within the cisternae (ER-resident proteins), the proteins of the lysosomes, or the proteins destined for export from the cell. Glycoproteins undergo their initial glycosylation within the cisternae. (Gene Ontology, GO_0005791)
Link: http://amigo.geneontology.org/amigo/term/GO:0005791
